mitotic cohesin complex
Dictyostelium discoideum, Gene Ontology annotations

A cohesin complex that mediates sister chromatid cohesion during mitosis; has a subunit composition distinct from that of the meiotic cohesin complex.

Identifier: GO:0030892
Parent terms: is a cohesin complex
Aspect: cellular component
Evidence codes: IBA biological aspect of ancestor

Genes annotated directly (1):
- smc3 (structural maintenance of chromosome protein): part of, IBA
